Organism: Caenorhabditis elegans
Source: Alliance of Genome Resources disease annotations
Evidence codes: IEA electronic annotation

Associated genes (2):
- atg-16.2 (Autophagic-related protein 16.2): implicated via orthology, IEA based on ATG16L1 (Hsa), Atg16 (Dme), Atg16l1 (Mmu)
- atg-16.1 (Autophagic-related protein 16.1): implicated via orthology, IEA based on ATG16L1 (Hsa), Atg16 (Dme), Atg16l1 (Mmu)

Disease: inflammatory bowel disease 10
An inflammatory bowel disease that has material basis in variation in the ATG16L1 gene on chromosome 2q37.
Identifier: DOID:0110885
Synonyms: ATG16L1-RELATED CONDITION; IBD10; inflammatory bowel disease (Crohn disease) 10
Parent terms: is a monogenic disease; is a inflammatory bowel disease
